superpathway of cholesterol biosynthesis
Homo sapiens, Harmonizome dataset HumanCyc Pathways

Link: http://humancyc.org/HUMAN/NEW-IMAGE?type=PATHWAY&object=PWY66-5
Set type: pathway
Association: protein-pathway associations from curated pathways
Measurement: association by literature curation

Genes (25):
EBP, SC5D, FDPS, IDI2, GGPS1, CYP51A1, HMGCR, HSD17B7, MSMO1, IDI1, PMVK, FDFT1, TM7SF2, ACAT2, HMGCS2, HMGCS1, ACAT1, DHCR7, SQLE, MVK, DHCR24, MVD, LSS, LBR, NSDHL
